GO term: positive regulation of DNA-templated transcription
Species: Aspergillus nidulans FGSC A4
Database: Gene Ontology annotations
Description: Any process that activates or increases the frequency, rate or extent of cellular DNA-templated transcription.
Identifier: GO:0045893
Synonyms: positive regulation of cellular transcription, DNA-dependent; positive regulation of transcription, DNA-dependent; positive regulation of transcription, DNA-templated; up regulation of transcription, DNA-dependent; up-regulation of transcription, DNA-dependent; upregulation of transcription, DNA-dependent
Parent terms: is a regulation of DNA-templated transcription; is a positive regulation of RNA biosynthetic process
Regulates: positively regulates DNA-templated transcription
Child terms with annotated genes: positive regulation of DNA-templated transcription, elongation (16); positive regulation of mating-type specific transcription, DNA-templated (1); positive regulation of transcription by RNA polymerase I (8); positive regulation of transcription by RNA polymerase II (223); positive regulation of transcription by RNA polymerase III (2); carbon catabolite activation of transcription (1); positive regulation of termination of DNA-templated transcription (1); positive regulation of transcription by transcription factor localization (1); positive regulation of DNA-templated transcription initiation (15)
Aspect: biological process
Evidence codes: IBA biological aspect of ancestor; IDA direct assay; IEA electronic annotation; IMP mutant phenotype

Genes annotated directly (5):
- xlnR (protein xlnR): involved in, IMP PMID:18420433
- aflR: acts upstream of or within, IDA PMID:9680223; IMP PMID:8662194; IMP PMID:9680223
- ANIA_02850 (putative PHD transcription factor): involved in, IBA
- rscE (putative RSC complex subunit (RSC8)): involved in, IBA
- ANIA_05598 (uncharacterized protein): involved in, IBA

Genes annotated directly: involved in, IEA (12):
ANIA_00440, ANIA_02854, ANIA_01824, ANIA_03769, ANIA_00879, sec13, ANIA_00568, ANIA_11093, ANIA_00094, med6, ANIA_05099, adaB

Further genes annotated to more specific terms (232):
ANIA_10467, ANIA_08345, ANIA_01962, ANIA_00825, ssn8, sin4, ANIA_05279, ANIA_10043, ANIA_06806, ANIA_03549, ANIA_08772, MAT1, srb5, ANIA_00310, ANIA_03300, ANIA_08129, ANIA_00026, ANIA_05973, ANIA_00533, ANIA_02278, rlmA, ANIA_04878, ANIA_08885, facB, ANIA_08858,
ANIA_06828, rsmA, ANIA_10463, ANIA_10192, MAT2, ANIA_06264, ANIA_01368, afoA, ANIA_09043, gcnE, ANIA_08232, ANIA_11793, ANIA_05806, ANIA_07923, ccr4, ANIA_02615, ANIA_10059, psrA, ANIA_09352, ANIA_06030, ANIA_07332, esa1, ANIA_05476, ANIA_05349, ANIA_01649,
ANIA_08529, ANIA_06446, ANIA_05691, ANIA_03506, ANIA_06684, ANIA_05390, ANIA_08431, ANIA_02944, ANIA_04247, schA, ANIA_03050, ANIA_05894, ANIA_01545, nctB, pacG, ANIA_09516, ANIA_05182, ANIA_07190, ANIA_05870, basR, ANIA_07061, ANIA_11162, ANIA_03063, ANIA_08774, ANIA_06085,
ANIA_02701, pin1, ANIA_07788, ANIA_03501, ANIA_06221, ANIA_03074, ANIA_06430, ANIA_08778, ANIA_00364, ANIA_10640, ANIA_04900, ANIA_06762, alcR, ANIA_10432, ANIA_00507, farA, kapC, pob3, ANIA_08377, ANIA_02852, ANIA_07584, ANIA_06715, ANIA_03075, ANIA_06575, ANIA_05220,
ANIA_01820, ANIA_10961, qutA, ANIA_08441, aldA, stuA, ANIA_04062, ANIA_05412, ANIA_01024, ANIA_01303, kin28, ANIA_03154, hulA, ANIA_04361, ANIA_05405, ANIA_01924, ANIA_04821, hacA, ANIA_10600, ANIA_09373, mac1, wetA, ANIA_03868, ANIA_05299, somA,
ANIA_10491, ANIA_01729, ANIA_02597, ANIA_04981, ANIA_10262, ANIA_10957, nap1, ANIA_06173, ANIA_08447, ANIA_08938, napA, ANIA_01678, ANIA_06392, ANIA_05775, ANIA_08164, ANIA_08473, ANIA_01518, ANIA_06503, ANIA_05420, ANIA_10300, ANIA_04160, flbB, ANIA_00619, ANIA_11228, ANIA_05294,
spt6, ANIA_02553, sreA, atrR, ANIA_02956, ANIA_04861, ANIA_07553, ANIA_00202, ANIA_04561, ANIA_08103, flbD, ANIA_02122, rpt3, ANIA_10541, ANIA_08916, ANIA_03683, mbf1, ANIA_01812, pacC, ANIA_02957, ANIA_06015, cpcA, asf1, ANIA_00197, uaY,
ANIA_07661, ANIA_12314, med7, rcoA, toa2, ANIA_08509, apdR, hapX, farB1, ANIA_11818, ANIA_08079, amdR, hapE, ANIA_07170, ANIA_03290, ANIA_02973, areA, ANIA_06988, ANIA_05643, ANIA_08190, spt4, ANIA_07434, ANIA_07189, ANIA_07919, ANIA_08092,
ANIA_06578, ANIA_06837, ANIA_11165, ANIA_05651, hdaA, ANIA_06312, ANIA_10976, ANIA_04527, crzA, ANIA_00863, ANIA_03684, ANIA_09141, rpt4, ANIA_01927, ANIA_05924, ANIA_08469, rpt1, ANIA_04236, ANIA_01829, utp10, ANIA_02078, ANIA_07695, ANIA_05259, ANIA_10775, ANIA_04648,
ANIA_10331, ANIA_08753, ANIA_04510, rai1, ANIA_02667, atfB, ANIA_10517
